Organism: Homo sapiens
Source: Harmonizome dataset DisGeNET Gene-Disease Associations
Set type: disease
Association: gene-disease associations curated from genetic association studies
Measurement: genetic association by data aggregation from genome-wide association and other genetic association studies

Genes (14):
CFC1 CFC1B SHC3 CRIPTO PON1 RNH1 LEFTY2 TG ACVR2B GDF1 MMP21 CXCR3 PPP1R13L SLC5A5

Set: Right Atrial Isomerism
Right atrial isomerism is characterized by bilateral triangular, morphologically right atrial, appendages, both joining the atrial chamber along a broad front with internal terminal crest. (Human Phenotype Ontology, HP_0011536)
Link: https://www.disgenet.org/browser/0/1/0/C3178806
